SCF ubiquitin ligase complex
Schizosaccharomyces pombe, Gene Ontology annotations

A ubiquitin ligase complex in which a cullin from the Cul1 subfamily and a RING domain protein form the catalytic core; substrate specificity is conferred by a Skp1 adaptor and an F-box protein. SCF complexes are involved in targeting proteins for degradation by the proteasome. The best characterized complexes are those from yeast and mammals (with core subunits named Cdc53/Cul1, Rbx1/Hrt1/Roc1).

Identifier: GO:0019005
Synonyms: CDL1 complex; CRL1 complex; Cul1-RING ubiquitin ligase complex; cullin-RING ligase 1; SCF complex; Skp1/Cul1/F-box protein complex
Parent terms: is a cullin-RING ubiquitin ligase complex
Child terms with annotated genes: nuclear SCF ubiquitin ligase complex (6)
Aspect: cellular component
Evidence codes: IBA biological aspect of ancestor; IDA direct assay; IEA electronic annotation; IPI physical interaction; ISM sequence model

Genes annotated directly (6):
- cul1 (cullin 1): part of, IDA PMID:10880460; IBA; IEA
- ned8 (ubiquitin-like protein modifier for cullin Ned8): part of, IDA PMID:10880460
- pof1 (F-box/WD repeat-containing protein Pof1): part of, IDA PMID:15660136; IEA
- pof11 (F-box/WD repeat protein Pof11): part of, ISM
- pof14 (F-box protein Pof14): part of, IDA PMID:17016471
- pop2 (F-box/WD repeat protein Pop2): part of, IPI with cul1 PMID:9990507

Genes annotated directly: part of, IBA (5):
- pof2 (F-box protein Pof2)
- pof5 (F-box protein Pof5)
- pof7 (F-box protein Pof7)
- rhp7 (DNA repair protein)
- suc1 (cyclin-dependent protein kinase regulatory subunit Suc1)

Further genes annotated to more specific terms (4):
fbh1, pop1, rbx1, skp1
